proton transmembrane transport
Gallus gallus, Gene Ontology annotations

The directed movement of a proton across a membrane.

Identifier: GO:1902600
Synonyms: hydrogen ion transmembrane transport; hydrogen transmembrane transport
Parent terms: is a monoatomic cation transmembrane transport
Child terms with annotated genes: energy coupled proton transmembrane transport, against electrochemical gradient (4); synaptic vesicle lumen acidification (10)
Aspect: biological process
Evidence codes: IBA biological aspect of ancestor; IEA electronic annotation; ISS sequence or structural similarity

Genes annotated directly (4):
- RNASEK (ribonuclease K): involved in, IBA
- HVCN1 (hydrogen voltage gated channel 1): involved in, IEA; IBA; ISS
- TMEM175 (transmembrane protein 175): involved in, IEA; ISS
- MT-ATP6: involved in, ISS; IEA

Genes annotated directly: involved in, IEA (82):
A0A8V0Z2H4 ASIC5 ATP12A ATP5B ATP5F1AW ATP5F1AZ ATP5G1 ATP5G2 ATP5G3 ATP5H ATP5I ATP5J ATP5L ATP5PB ATP6V0A1 ATP6V0B ATP6V0C ATP6V0D1 ATP6V0D2 ATP6V0E1 ATP6V1C1 ATP6V1C2 ATP6V1G1 ATP6V1G3 ATP6V1H
CLCN3 CLCN7 COX1 CTNS CYTB GHITM LETM1 LOC100859230 LOC422276 MT-ATP8 MT-CO1 MT-CO2 MT-CO3 MT-CYB MT-ND1 MT-ND2 MT-ND3 MT-ND4L MT-ND6 ND2 NDUFA10 NDUFS1 NDUFS2 NDUFS3 NDUFS8
NDUFV1 NDUFV2 NNT NOX5 SLC11A1 SLC11A2 SLC15A2 SLC15A4 SLC18A2 SLC18A3 SLC18B1 SLC25A12 SLC25A14 SLC25A22 SLC32A1 SLC46A1 SLC4A11 SLC7A11 SLC9A1 SLC9A2 SLC9A3 SLC9A4 SLC9A5 SLC9A6 SLC9A7
SLC9A8 SLC9A9 SLC9B2 SURF1 TMCO3 TMEM173 UQCRFS1

Genes annotated directly: involved in, IEA; IBA (10):
ATP6V0A2, ATP6V0A4, ATP6V1A, ATP6V1B2, ATP6V1E1, LOC776719, OTOP1, OTOP2, OTOP3, TCIRG1

Further genes annotated to more specific terms (6):
ATP6AP2, ATP6V1D, MT-ND4, MT-ND5, ND5, NDUFS7
